Disease: mucopolysaccharidosis X
Species: Homo sapiens
Database: Alliance of Genome Resources disease annotations
Description: A mucopolysaccharidos characterized by childhood-onset disorder associated with disproportionate short-trunk short stature and skeletal, cardiac, and ophthalmologic abnormalities that has material basis in homozygous or compound heterozygous mutation in the ARSK gene, which encodes arylsulfatase K, on chromosome 5q15.
Identifier: DOID:0061128
Synonyms: ARSK deficiency; ARSK-RELATED CONDITION; arylsulfatase K deficiency; MPS10; MSP type X; mucopolysaccharidosis due to ARSK deficiency
Parent terms: is a mucopolysaccharidosis
Evidence codes: IAGP association of genotype and phenotype; IEA electronic annotation

Associated genes (1):
- ARSK (arylsulfatase family member K): implicated, IAGP | implicated via orthology, IEA based on Arsk (Mmu)
